CG3407 (uncharacterized protein)
Drosophila melanogaster, GTRD 18.06

Method: at least one ChIP-seq meta-cluster of the factor in the promoter, -1000 to +100 bp from the transcription start site

Bound genes (6):
CBP l(1)G0320 CG45428 Chchd2 RpS5a RpS28b
